Disease: B Lymphoblastic Lymphoma
Species: Homo sapiens
Database: DisGeNET, all sources
UMLS: C0855146
Class: Neoplastic Process

Score below 0.1, mostly text-mined (25):
MYC, BCL2, IGH, IGHV3OR16-7, IGHV3-69-1, LOC102723407, LOC102724971, CCND3, MS4A1, CDKN2A, IL3, LAIR1, CD99, KMT2A, PAX5, PTPRC, RANGAP1, SPN, ZAP70, IKZF1, POLM, RTEL1, KRT20, LOC390714, LOC105379528
